Phenotype: abnormal proximal convoluted tubule brush border morphology
Species: Mus musculus
Database: Mouse Genome Informatics, Mammalian Phenotype annotations of single-gene genotypes
Description: any structural anomaly of the densely packed microvilli that cover the luminal surface of epithelial cells of the proximal convoluted tubule; microvilli increase the luminal surface area of cells, sense the fluid flow in the tubule lumen and convert this information via biochemical responses into reabsorption
Identifier: MP:0011350
Synonyms: abnormal kidney apical microvillus border morphology; abnormal kidney apical microvillus striated border morphology; abnormal kidney brush border microvilli morphology; abnormal kidney brush border morphology; abnormal kidney striated border microvilli morphology; abnormal kidney striated border morphology
Parent terms: is a abnormal proximal convoluted tubule morphology
Child terms with annotated genes: absent proximal convoluted tubule brush border (1); proximal convoluted tubule brush border loss (13)

Genes whose perturbation gives this phenotype (4):
- Adm2 (adrenomedullin 2): Adm2<em1Zhan>/Adm2<em1Zhan> PMID:29980671
- Crb3 (crumbs family member 3): Crb3<tm1.2Bmar>/Crb3<tm1.2Bmar> PMID:24164893
- Tlr4 (toll-like receptor 4): Tlr4<tm1Aki>/Tlr4<tm1Aki> PMID:18974879
- Whamm (WAS protein homolog associated with actin, golgi membranes and microtubules): Whamm<tm1b(KOMP)Wtsi>/Whamm<tm1b(KOMP)Wtsi> PMID:38598293

Further genes annotated to more specific terms (14):
- Ren1 (renin 1 structural)
- Clec2h (C-type lectin domain family 2, member h)
- Ptgs2 (prostaglandin-endoperoxide synthase 2)
- Igk (immunoglobulin kappa chain complex)
- Mep1b (meprin 1 beta)
- Invs (inversin)
- Tcf21 (transcription factor 21)
- Hmox1 (heme oxygenase 1)
- Pkhd1 (polycystic kidney and hepatic disease 1)
- Myo1e (myosin IE)
- Pmm2 (phosphomannomutase 2)
- Mep1a (meprin 1 alpha)
- Rrm2b (ribonucleotide reductase M2 B (TP53 inducible))
- Aqp11 (aquaporin 11)
